GO term: endoplasmic reticulum stress-induced pre-emptive quality control
Species: Danio rerio
Database: Gene Ontology annotations
Description: The response to endoplasimic reticulum stress in which nascent proteins are degraded by attenuation of their translocation into the ER followed by rerouting to the cytosol without cleavage of the signal peptide, and subsequent degradation by the proteasome.
Identifier: GO:0061857
Synonyms: ER pQC; ER stress-indiced pre-emptive quality control
Parent terms: is a response to endoplasmic reticulum stress
Aspect: biological process
Evidence codes: ISS sequence or structural similarity

Genes annotated directly (1):
- bag6l (BCL2 associated athanogene 6, like): involved in, ISS
